# regulation of cilium beat frequency

Organism: Canis lupus familiaris
Source: Gene Ontology annotations
Aspect: biological process
Evidence codes: IEA electronic annotation

Any process that modulates the frequency of cilium movement, the directed, self-propelled movement of a cilium.

Genes annotated directly: involved in, IEA (5):
A0A8I3RSS6 CCDC40 CFAP206 CFAP43 DNAAF1

Further genes annotated to more specific terms (8):
- BBS1 (Bardet-Biedl syndrome 1)
- MKKS (MKKS centrosomal shuttling protein)
- TTLL6 (tubulin tyrosine ligase like 6)
- CFAP20 (cilia and flagella associated protein 20)
- BBS2 (Bardet-Biedl syndrome 2)
- GAS2L2 (growth arrest specific 2 like 2)
- CATSPER1 (cation channel sperm associated 1)
- BBS4 (Bardet-Biedl syndrome 4)

Identifier: GO:0003356
Synonyms: regulation of microtubule-based flagellum beat frequency
Parent terms: is a regulation of cilium movement
Child terms with annotated genes: regulation of cilium beat frequency involved in ciliary motility (8)
